C3orf67-AS1
Homo sapiens, Enrichr library lncHUB lncRNA Co-Expression

Set type: genes whose expression correlates most with the named gene across public RNA-seq samples
Resource: https://amp.pharm.mssm.edu/lnchub/

Genes (100):
ADAM20, AGBL4, AKAP11, ANKRD26, ANKRD31, ARPP19, ATP2B2, ATRNL1, ATXN1, BBS7, BLTP3B, BSN, CADPS, CALM1, CCDC7, CCSAP, CD200R1L, CEP97, CFAP20DC, CHM, CREG2, DGKH, DNAJC24, DNAJC6, DNM1,
DOCK4, EHBP1, ENO2, EXOC5, FBXL16, FER, FKTN, FSD1L, GABRG2, GLIPR1L1, GPR22, GRIN2B, HAPSTR1, IDS, INPP5F, KATNAL1, KCNC1, KCTD16, KIAA1549L, KIF3A, KIF3C, KIFAP3, LMBRD2, LNPK, MAP1B,
MBD5, MBTPS2, MOSMO, MTPN, MYT1L, NAA30, NAPB, NKIRAS1, OR2T11, PDXP, POU5F2, PPP2R2C, PPP3R1, PPP4R4, PTCD2, PTPDC1, RAB3A, RAP1GDS1, RO60, RPGRIP1L, SCN8A, SGTB, SH3TC2, SLC25A46, SLC2A13,
SLC35B4, SLC9A6, SLC9C1, SMIM13, SNAP25, SRPK2, SVOP, SYN1, SYN2, SYNJ1, SYT1, TAGLN3, TANGO6, TAS2R13, TAS2R3, TAS2R30, TAS2R4, TAS2R50, TRIM23, TTL, VSNL1, WDR47, WDR7, YWHAG, ZNF365
